Organism: Homo sapiens
Source: Harmonizome dataset GO Biological Process Annotations 2025
Set type: biological process
Association: gene-biological process associations from curated gene annotations
Measurement: association by literature curation

Genes (7):
ESPN, AIF1, USH1C, SPIRE2, SPIRE1, FSCN1, FMN2

Gene list: parallel actin filament bundle assembly
Assembly of actin filament bundles in which the filaments are tightly packed (approximately 10-20 nm apart) and oriented with the same polarity. (Gene Ontology, GO_0030046)
Link: http://amigo.geneontology.org/amigo/term/GO:0030046
